# deubiquitinase activity

Organism: Candidozyma auris
Source: Gene Ontology annotations
Aspect: molecular function
Evidence codes: IEA electronic annotation

An isopeptidase activity that cleaves ubiquitin from a target protein to which it is conjugated.

Genes annotated directly (2):
- B9J08_003594: enables, IEA
- B9J08_003800: enables, IEA

Further genes annotated to more specific terms (6):
B9J08_000495, B9J08_000658, B9J08_003340, B9J08_003946, B9J08_004363, B9J08_004586

Identifier: GO:0101005
Synonyms: ubiquitinyl hydrolase activity
Parent terms: is a ubiquitin-like protein peptidase activity
Child terms with annotated genes: cysteine-type deubiquitinase activity (4); K63-linked deubiquitinase activity (1); metal-dependent deubiquitinase activity (2)
